GO term: RNA polymerase binding
Species: Xenopus laevis
Database: Gene Ontology annotations
Description: Binding to an RNA polymerase molecule or complex.
Identifier: GO:0070063
Parent terms: is a enzyme binding
Child terms with annotated genes: RNA polymerase core enzyme binding (15)
Aspect: molecular function
Evidence codes: IEA electronic annotation; ISS sequence or structural similarity

Genes annotated directly (4):
- pabpn1.L (poly(A) binding protein, nuclear 1 L homeolog): enables, ISS
- pabpn1.S (poly(A) binding protein, nuclear 1 S homeolog): enables, ISS
- dhx9.L (DEAH-box helicase 9 L homeolog): enables, ISS
- tcerg1.L (transcription elongation regulator 1 L homeolog): enables, IEA

Further genes annotated to more specific terms (15):
rtraf.L pcf11.S rprd1b.L znf326.S paf1.L rprd1b.S spty2d1.S gtf2b.L pcif1.L smyd2.S rpap2.L smyd2.L rprd2.L rprd2.S pcif1.S
